Organism: Mus musculus
Source: miEAA, miRTarBase mature

microRNAs (12):
- mmu-miR-129-5p
- mmu-miR-329-3p
- mmu-miR-362-3p
- mmu-miR-466f-3p
- mmu-miR-466i-3p
- mmu-miR-466q
- mmu-miR-467f
- mmu-miR-5101
- mmu-miR-669c-3p
- mmu-miR-669e-3p
- mmu-miR-7013-3p
- mmu-miR-7078-3p

microRNA set: Rpf2
